# laminin-11 complex

Organism: Homo sapiens
Source: Harmonizome dataset COMPARTMENTS Text-mining Protein Localization Evidence Scores
Set type: cellular component
Association: protein-cellular component associations from automated text-mining of biomedical literature
Measurement: association by text-mining

A laminin complex composed of alpha5, beta2 and gamma1 polypeptide chains. (Gene Ontology, GO_0043260)

Genes (13):
- LAMB2 (laminin subunit beta 2)
- PTPRO (protein tyrosine phosphatase receptor type O)
- LAMA4 (laminin subunit alpha 4)
- LAMA2 (laminin subunit alpha 2)
- RFXANK (regulatory factor X associated ankyrin containing protein)
- MUSK (muscle associated receptor tyrosine kinase)
- LMNB1 (lamin B1)
- ITGA6 (integrin subunit alpha 6)
- VCAN (versican)
- ITGB1 (integrin subunit beta 1)
- NPHS1 (NPHS1 adhesion molecule, nephrin)
- DAG1 (dystroglycan 1)
- PLG (plasminogen)
